YY1AP1 (Homo sapiens): relations recorded in curated interaction databases

YY1AP1 interacts with ATXN1 (IntAct/BioGRID/HPRD) [PMID 16713569, 32814053]; ATXN1L (BioGRID) [PMID 16713569]; B3GALNT2 (IntAct/BioGRID) [PMID 28514442, 33961781]; BAG1 (IntAct/BioGRID) [PMID 28514442, 33961781]; CDC16 (IntAct/BioGRID) [PMID 28514442, 33961781]; CEBPA (BioGRID) [PMID 23769673]; CEBPZ (IntAct/BioGRID) [PMID 28514442, 33961781]; CHCHD2 (BioGRID) [PMID 33961781]; CLEC3A (IntAct/BioGRID) [PMID 28514442, 33961781]; DCAF12 (IntAct/BioGRID) [PMID 28514442]; DDX54 (BioGRID) [PMID 33961781]; EGLN3 (IntAct) [PMID 17986458]; EWSR1 (IntAct/BioGRID/HPRD) [PMID 16189514, 21988832]; FBL (IntAct/BioGRID) [PMID 26186194, 28514442, 33961781]; FEV (IntAct/BioGRID) [PMID 35140242]; FHL2 (BioGRID) [PMID 33961781]; FOXL1 (IntAct/BioGRID) [PMID 35140242]; FTL (BioGRID) [PMID 33961781]; FXR1 (IntAct/BioGRID) [PMID 21653829]; GBE1 (BioGRID) [PMID 33961781]; H2AJ (BioGRID) [PMID 33961781]; HIC2 (IntAct/BioGRID) [PMID 28514442, 33961781]; HTT (IntAct) [PMID 32814053]; INO80C (IntAct) [PMID 27939641]; INO80E (IntAct) [PMID 27939641].
YY1AP1 interacts with LUC7L (BioGRID) [PMID 26186194]; MAD2L2 (BioGRID) [PMID 17541814]; MAGEA9 (BioGRID) [PMID 33961781]; MAGEA9B (BioGRID) [PMID 33961781]; MAPK14 (IntAct/BioGRID) [PMID 20936779, 21988832]; MAPK8IP2 (IntAct/BioGRID) [PMID 21900206]; MDM2 (BioGRID) [PMID 21988832]; MYC (BioGRID) [PMID 30415952]; NEUROG3 (IntAct/BioGRID) [PMID 28514442, 33961781]; NFYC (IntAct/BioGRID) [PMID 35140242]; PCNT (IntAct) [PMID 35914814]; PIPSL (BioGRID) [PMID 33961781]; PRKAB2 (BioGRID) [PMID 21988832]; PRM2 (BioGRID) [PMID 33961781]; PRPS2 (BioGRID) [PMID 33961781]; PRR20A (BioGRID) [PMID 28514442, 33961781]; PRR20B (BioGRID) [PMID 28514442, 33961781]; PRR20C (BioGRID) [PMID 28514442, 33961781]; PRR20D (BioGRID) [PMID 28514442, 33961781]; PRR20E (IntAct/BioGRID) [PMID 28514442, 33961781]; SMURF1 (BioGRID) [PMID 23184937]; SS18L2 (IntAct/BioGRID) [PMID 28514442, 32296183, 33961781, 35016035]; TRIM25 (BioGRID) [PMID 29117863]; TRIM52 (BioGRID) [PMID 33961781]; VHL (IntAct/BioGRID) [PMID 17986458].
YY1AP1 interacts with YY1 (IntAct) [PMID 14744866, 27939641]; ZFAT (BioGRID) [PMID 21988832]; ZMYM4 (IntAct/BioGRID) [PMID 28514442, 33961781]; ZNF496 (IntAct/BioGRID) [PMID 28514442, 33961781]; ZNF524 (IntAct/BioGRID) [PMID 26186194, 28514442, 33961781]; ZNF579 (IntAct/BioGRID) [PMID 28514442, 33961781]; ZNF653 (BioGRID) [PMID 33961781].